Gene set: MP_PROLONGED_ESTROUS_CYCLE
Species: Mus musculus
Database: MSigDB 2026.2.Mm, Mammalian Phenotype Ontology
Description: increase in the length of the estrous cycle
Exact source: MP:0009006

Members (35):
Adcyap1r1, Akr1c18, Bmal1, C3, Cdkn1b, Cftr, Chrna7, Chst8, Clock, Csf1, Csf1r, Csf2, Eef2k, Fshr, Gclm, Ghr, Gnrhr, Hoxa5, Il2rg, Il5, Insl3, Kdm3b, Lep, Magel2, Ncoa3,
Nos3, Nr2c2, Per2, Prkaa1, Prl, Six6, Thra, Tiparp, Trpc5, Vgf
